TMF1 (TATA element modulatory factor 1)
Homo sapiens, ChEA3 tissue library, innate immunity

Content: genes co-expressed with the factor in samples of this tissue

Co-expressed genes (300):
LTN1, MON2, POLK, RNF169, PRPF40A, SHOC2, PIBF1, CEP350, MED23, UBR2, ROCK1, FRYL, UBXN4, VPS13C, PIKFYVE, STAG2, SP3, USP37, ATAD2B, BIRC6, TAX1BP1, KDM5A, WAPL, TRIP11, SEC23A,
MYCBP2, RAB3GAP2, VPS13A, MORC3, RICTOR, SETX, AQR, EDEM3, PPP4R3B, SCAF11, ARFGEF1, BRWD3, PPP1R12A, THUMPD1, SF3B1, RLIM, ITCH, CASP8AP2, DPP8, TSNAX, SRBD1, ICE2, ATP11B, ACAP2, BTAF1,
USP34, SNRK, ABHD18, PBRM1, SLK, GAPVD1, MED13L, PDS5A, CEP192, SPTLC1, LNPEP, WRN, PHC3, USP16, RAPGEF6, MFAP3, ELF1, SMG1P5, IREB2, MKLN1, MED13, NUFIP2, ATE1, SOS2, RBM27,
BDP1, YME1L1, NIPBL, PHF3, COPB2, RALGAPA1, ZNF24, SMG1, PRR14L, RIF1, DNAJB14, PIK3C2A, SKIC3, ZC3H11A, DNAJC14, NSFP1, PAPOLG, NCOA2, HIPK1, GABPA, SMC5, TRAPPC8, ARIH1, HECTD1, CRYBG3,
ZNF484, USP24, HOOK3, MTR, RNGTT, MYSM1, VCPIP1, USF3, CHM, NCOR1, UTRN, ERCC6L2, USP9X, TASOR, BICRAL, SCYL2, UFL1, ZFP91, BRAF, STAM2, ARK2N, FAM76B, CLINT1, NR2C2, CCDC18,
MYO9A, CNOT6L, COPB1, ATF2, USO1, TNKS2, ZEB2, BBX, ATM, TRAPPC11, DCAF10, TMEM161B, TTC21B, TRIP12, PRP4K, HEATR5B, GCC2, APPL1, RB1CC1, OSBPL8, UBA6, LCOR, CDC5L, SMCHD1, ASXL2,
UHMK1, NEMF, RP11-632K20.7, SEC31A, ZNF45, INO80D, CUL5, SPRTN, STRN, MIA3, ATG2B, PRRC1, TACC1, TRPM7, ATXN7, SNX13, MAN1A2, NEK4, NBPF26, SUPT20H, PKN2, ZNF175, WAC, ROCK2, CEP135,
TASOR2, CCDC66, EEA1, BCLAF1, PHF20L1, DNAJC16, USP25, MBNL1, C1GALT1, AVL9, ZNF148, MARCHF7, PAPOLA, PGGT1B, BLTP1, XIAP, CNST, RGPD8, WASHC4, PPIP5K2, SENP6, LCORL, LMBRD2, ZNF106, ARL13B,
RBM39, DMXL1, USP15, IQGAP1, AL109923.1, ZNF805, WDR48, ASCC3, YOD1, ARFGEF2, USP32, ZBTB33, DOCK11, DNAJC13, CPSF2, RPS6KB1, PEX1, NIN, BLTP3B, ZNF92, BNIP2, MTREX, CCNG1, DDX3X, GNL3L,
CDK13, JMJD1C, ARID4A, EPC2, XRN1, PHIP, MAN2A1, KMT2C, VPS54, HERC1, ZNF564, ARID4B, ANGEL2, USP33, ZFC3H1, TMED7, LATS1, SETD2, CHD1, CILK1, UBR1, DICER1, SMG1P2, DHX29, NCBP3,
ZNF518A, IBTK, SLU7, NBPF10, ZNF800, NEK7, TMED2, ZHX1, TAF1, TAOK3, ZSCAN29, LRRC40, SMG1P3, CCDC88A, CCDC91, CLPX, ICE1, CNTRL, ZFR, RELL1, TTC17, PAN3, PTAR1, UHRF2, PIGA,
UGGT1, GTF2H2C, GPATCH8, ZBED6, SLMAP, VHL, XRN2, DCP2, COPA, SACM1L, MTDH, TIA1, TMOD3, TOR1AIP1, AKAP13, NKTR, SMG1P1, STXBP5, UEVLD, IMPA1, AFF1, CLIP1, ZNF699, FAM13B, PIK3C3
